GOBP_REGULATION_OF_MACROPHAGE_FUSION
Mus musculus, MSigDB 2026.2.Mm, GO biological process

regulation of macrophage fusion

Exact source: GO:0034239

Members (8):
- Adam9 (ADAM metallopeptidase domain 9)
- Dcstamp (dendrocyte expressed seven transmembrane protein)
- Dnmt1 (DNA methyltransferase 1)
- Ocstamp (osteoclast stimulatory transmembrane protein)
- Smarca4 (SWI/SNF related, matrix associated, actin dependent regulator of chromatin, subfamily a, member 4)
- Stat1 (signal transducer and activator of transcription 1)
- Trem2 (triggering receptor expressed on myeloid cells 2)
- Tyrobp (TYRO protein tyrosine kinase binding protein)
